hypoplastic left heart
Homo sapiens, Harmonizome dataset HPO Gene-Disease Associations

Underdevelopment of the left side of the heart. May include atresia of the aortic or mitral orifice and hypoplasia of the ascending aorta. (Human Phenotype Ontology, HP_0004383)

Link: http://compbio.charite.de/hpoweb/showterm?id=HP:0004383
Set type: phenotype
Association: gene-phenotype associations by mapping disease genes to disease phenotypes
Measurement: association by data aggregation

Genes (13):
CCDC22 DTNA FOXF1 GATA4 GJA1 MKKS NKX2-5 NR2F2 NSDHL TBX1 TBX5 WASHC5 WT1
